# Hermansky-Pudlak syndrome 5

Organism: Caenorhabditis elegans
Source: Alliance of Genome Resources disease annotations
Evidence codes: IEA electronic annotation

A Hermansky-Pudlak syndrome that has material basis in homozygous mutation in the HPS5 gene on chromosome 11p14.

Associated genes (1):
- W09G3.6 (HPS5-like beta-propeller domain-containing protein;RING-type domain-containing protein): implicated via orthology, IEA based on HPS5 (Hsa), Hps5 (Mmu)

Identifier: DOID:0060543
Synonyms: HPS5; HPS5-RELATED CONDITION; HPS5-RELATED DISORDERS
Parent terms: is a Hermansky-Pudlak syndrome
